Organism: Sus scrofa
Source: Gene Ontology annotations
Aspect: molecular function
Evidence codes: IBA biological aspect of ancestor; IEA electronic annotation; ISS sequence or structural similarity

Genes annotated directly (2):
- IMPA1 (inositol monophosphatase 1): enables, IBA; IEA; ISS
- IMPA2 (inositol monophosphatase 2): enables, IBA; IEA

GO term: inositol monophosphate 1-phosphatase activity
Catalysis of the reaction: 1D-myo-inositol 1-phosphate + H2O = myo-inositol + phosphate.
Identifier: GO:0008934
Parent terms: is a inositol monophosphate phosphatase activity
